coiler WBPhenotype:0000565
Caenorhabditis elegans, WormEnrichr library Phenotypes WormBase 2018

Set type: genes associated with a phenotype

Genes (44):
- ahcy-1 (Adenosylhomocysteinase)
- bus-3
- cha-1 (Choline O-acetyltransferase)
- eat-8
- egl-21 (Carboxypeptidase E)
- egl-3 (Neuroendocrine convertase 2)
- egl-5 (Homeobox protein egl-5)
- gpb-2 (Guanine nucleotide-binding protein subunit beta-2)
- let-335
- let-409
- let-421
- let-445
- mab-24
- mau-1
- ngn-1 (Helix-loop-helix protein ngn-1)
- sax-3 (Protein sax-3)
- unc-1 (Band 7 domain-containing protein;Protein unc-1)
- unc-10 (Rab-3-interacting molecule unc-10)
- unc-101 (AP-1 complex subunit mu-1-I;MHD domain-containing protein)
- unc-104 (Kinesin-like protein unc-104)
- unc-116 (Kinesin heavy chain)
- unc-119 (Protein unc-119)
- unc-122 (Olfactomedin-like domain-containing protein)
- unc-125
- unc-127
- unc-14 (RUN domain-containing protein)
- unc-16 (JNK-interacting protein)
- unc-17 (Vesicular acetylcholine transporter unc-17)
- unc-20
- unc-26 (Synaptojanin)
- unc-3 (Transcription factor unc-3)
- unc-32 (V-type proton ATPase 116 kDa subunit a 1)
- unc-34 (VASP tetramerization domain-containing protein;VASP_tetra domain-containing protein;WH1 domain-containing protein)
- unc-36 (Voltage-dependent calcium channel unc-36)
- unc-37 (Transcription factor unc-37)
- unc-44 (AO66 ankyrin;Ankyrin-2;Trans-sialidase;UNC-44;ZU5 domain-containing protein)
- unc-5 (Netrin receptor unc-5)
- unc-68 (Ryanodine receptor)
- unc-69 (Short coiled-coil protein;Short coiled-coil protein homolog)
- unc-70 (Spectrin beta chain)
- unc-73 (CRAL-TRIO domain-containing protein;DH domain-containing protein;Rho guanine nucleotide exchange factor 26;Triple functional domain protein)
- unc-75 (RRM domain-containing protein)
- unc-77 (Sodium leak channel NALCN)
- unc-8 (Degenerin unc-8)
